Phyllomedusa bicolor: curated Gene Ontology annotations
Source: UniProt-GOA
Evidence codes: EXP inferred from experiment; IDA direct assay

defense response to Gram-negative bacterium (biological process, GO:0050829)
- ADR (Dermaseptin-B2): involved in, IDA PMID:15766883

defense response to Gram-positive bacterium (biological process, GO:0050830)
- ADR: involved in, IDA PMID:15766883

defense response to fungus (biological process, GO:0050832)
- ADR: involved in, IDA PMID:15766883

extracellular region (cellular component, GO:0005576)
- Q9PT75 (Dermatoxin-B1): located in, EXP PMID:10880984
- PLX-B (Phylloxin-B1): located in, EXP PMID:10632707
- P81487 (Dermaseptin-B5): located in, EXP PMID:9614066
- Q800R4 (Plasticin-B1): located in, EXP PMID:15222751
- P80282 (Dermaseptin-B1): located in, EXP PMID:8306981
- P81486 (Dermaseptin-B4): located in, EXP PMID:9614066
- ADR: located in, EXP PMID:1438301; located in, IDA PMID:8306981

guanyl-nucleotide exchange factor activity (molecular function, GO:0005085)
- ADR: enables, IDA PMID:7842473
